# PSMD6

Organism: Homo sapiens
Source: Enrichr library huMAP
Set type: proteins that physically interact with the named protein or belong to its complex
Resource: http://proteincomplexes.org/

Genes (20):
PAAF1, PSMC1, PSMC2, PSMC3, PSMC5, PSMC6, PSMD1, PSMD10, PSMD11, PSMD12, PSMD13, PSMD14, PSMD2, PSMD3, PSMD4, PSMD5, PSMD7, PSMD8, PSMD9, UCHL5
